GO term: hemoglobin complex
Species: Xenopus laevis
Database: Gene Ontology annotations
Description: An iron-containing, oxygen carrying complex. In vertebrates it is made up of two pairs of associated globin polypeptide chains, each chain carrying a noncovalently bound heme prosthetic group.
Identifier: GO:0005833
Synonyms: haemoglobin complex
Parent terms: is a protein-containing complex; part of cytosol
Aspect: cellular component
Evidence codes: IEA electronic annotation

Genes annotated directly: part of, IEA (13):
- hbe1.L (hemoglobin subunit epsilon 1 L homeolog)
- hba1.S (hemoglobin subunit alpha 1 S homeolog)
- XB5745823.L (uncharacterized XB5745823 L homeolog)
- hbg2.S (hemoglobin subunit gamma 2 S homeolog)
- hbg2.L (hemoglobin subunit gamma 2 L homeolog)
- hbz.L (hemoglobin subunit zeta L homeolog)
- hba1.L (hemoglobin subunit alpha 1 L homeolog)
- hbd.S (hemoglobin subunit delta S homeolog)
- hba-l5.L (alpha globin larval-5 L homeolog)
- hbg1.L (hemoglobin subunit gamma 1 L homeolog)
- hba4.S (alpha-T4 globin, Putative ortholog of hemoglobin alpha chain S homeolog)
- hba3.L (hemoglobin alpha 3 subunit L homeolog)
- hba2.L (hemoglobin subunit alpha 2 L homeolog)
